# congenital stationary night blindness 1D

Organism: Rattus norvegicus
Source: Alliance of Genome Resources disease annotations
Evidence codes: IEA electronic annotation

A congenital stationary night blindness characterized by a Riggs type of electroretinogram (proportionally reduced a- and b-waves) that has material basis in homozygous or compound heterozygous mutation in the SLC24A1 gene on chromosome 15q22.

Associated genes (1):
- Slc24a1 (solute carrier family 24 member 1): implicated via orthology, IEA based on SLC24A1 (Hsa), Slc24a1 (Mmu)

Identifier: DOID:0110868
Synonyms: congenital stationary night blindness 1D autosomal recessive; congenital stationary night blindness, type 1D; CSNB1D; SLC24A1-RELATED DISORDERS
Parent terms: is a congenital stationary night blindness; is a autosomal recessive disease
